GO term: rRNA (guanine-N7)-methylation
Species: Pseudomonas aeruginosa PAO1
Database: Gene Ontology annotations
Description: The addition of a methyl group to the N7 atom in the base portion of a guanine nucleotide residue in an rRNA molecule.
Identifier: GO:0070476
Parent terms: is a RNA (guanine-N7)-methylation; is a rRNA base methylation
Aspect: biological process
Evidence codes: IEA electronic annotation

Genes annotated directly (2):
- rsmG: involved in, IEA
- PA3048 (ribosomal RNA large subunit methyltransferase K/L): involved in, IEA
